hyper IgE syndrome
Rattus norvegicus, Rat Genome Database disease ontology annotations

A hyperimmunoglobulin syndrome that is characterized by eczema, distinct facial features, a tendency to experience bone fractures and recurrent bacterial infections of the skin and lungs.

Identifier: DOID:0080545
Synonyms: HIE Syndrome; HIE syndromes; Hyper-IgE Syndromes; Hyperimmunoglobulinemia E Syndrome; Hyperimmunoglobulinemia E Syndromes; hyperimmunoglobulin E recurrent infection syndrome
Parent terms: is a hyperimmunoglobulin syndrome; is a phagocyte bactericidal dysfunction
Child terms with annotated genes: hyper IgE recurrent infection syndrome 2 (1); autosomal recessive hyper-IgE syndrome 3 with recurrent infections (2); hyper IgE recurrent infection syndrome 4 (1); immunodeficiency 35 (1); autosomal dominant hyper-IgE syndrome 1 with recurrent infections (3); Hyper-IgE Recurrent Infection Syndrome 5 (1); Hyper-IgE Recurrent Infection Syndrome 6 (1)
Evidence codes: ISO sequence orthology

Genes annotated directly (3):
- Stat3 (signal transducer and activator of transcription 3): ISO from ClinVar PMID:17881745; ISO from CTD PMID:25038750
- Dock8 (dedicator of cytokinesis 8): ISO from CTD; ISO from ClinVar PMID:14722525
- Ifng (interferon gamma): ISO from CTD PMID:16112032

Further genes annotated to more specific terms (5):
- Il6st (interleukin 6 cytokine family signal transducer)
- Il6r (interleukin 6 receptor)
- Tyk2 (tyrosine kinase 2)
- Stat6 (signal transducer and activator of transcription 6)
- Zfp341 (zinc finger protein 341)
